Compounds and their targets, Probes & Drugs
Organism: Homo sapiens

PD191992: SCN9A (biochemical pActivity 5.82; cellular pActivity 5.82)
PD192272: SCN9A (biochemical pActivity 5.82; cellular pActivity 5.82)
PD192296: SCN9A (biochemical pActivity 5.82; cellular pActivity 5.82)
PD192341: SCN9A (biochemical pActivity 5.82; cellular pActivity 5.82)
PD190397: SCN9A (biochemical pActivity 5.82; cellular pActivity 5.82); KCNH2 (biochemical pActivity 6.3); SCN5A (biochemical pActivity 5.7; cellular pActivity 5.7)
PD191843: SCN9A (biochemical pActivity 5.82; cellular pActivity 5.82); SCN5A (biochemical pActivity 4.85; cellular pActivity 4.85); SCN10A (biochemical pActivity 5.18)
PD191279: SCN9A (biochemical pActivity 5.83)
PD190096: SCN9A (biochemical pActivity 5.83; cellular pActivity 5.83)
PD191278: SCN9A (biochemical pActivity 5.84)
PD191318: SCN9A (biochemical pActivity 5.84)
PD191845: SCN9A (biochemical pActivity 5.84; cellular pActivity 5.84); SCN10A (biochemical pActivity 5.43); SCN5A (biochemical pActivity 4.72; cellular pActivity 4.72)
PD189377: SCN9A (biochemical pActivity 5.85)
PD189519: SCN9A (biochemical pActivity 5.85)
PD189537: SCN9A (biochemical pActivity 5.85)
PD191896: SCN9A (biochemical pActivity 5.85); SCN5A (biochemical pActivity 5.0); SCN1A (biochemical pActivity 5.52)
PD190049: SCN9A (biochemical pActivity 5.85; cellular pActivity 5.85)
PD190050: SCN9A (biochemical pActivity 5.85; cellular pActivity 5.85)
PD191986: SCN9A (biochemical pActivity 5.85; cellular pActivity 5.85)
PD192344: SCN9A (biochemical pActivity 5.85; cellular pActivity 5.85)
PD189199: SCN9A (biochemical pActivity 5.86)
PD189958: SCN9A (biochemical pActivity 5.86)
PD190893: SCN9A (biochemical pActivity 5.86)
PD191216: SCN9A (biochemical pActivity 5.86)
PD190760: SCN9A (biochemical pActivity 5.88)
PD191787: SCN9A (biochemical pActivity 5.88; cellular pActivity 5.88)
PD189407: SCN9A (biochemical pActivity 5.89)
PD189551: SCN9A (biochemical pActivity 5.89)
PD190748: SCN9A (biochemical pActivity 5.89)
PD190892: SCN9A (biochemical pActivity 5.89)
PD191025: SCN9A (biochemical pActivity 5.89)
PD191026: SCN9A (biochemical pActivity 5.89)
PD191027: SCN9A (biochemical pActivity 5.89)
PD191032: SCN9A (biochemical pActivity 5.89)
PD191285: SCN9A (biochemical pActivity 5.89)
PD191494: SCN9A (biochemical pActivity 5.89)
PD191495: SCN9A (biochemical pActivity 5.89)
PD191884: SCN9A (biochemical pActivity 5.89); SCN1A (biochemical pActivity 5.15); SCN5A (biochemical pActivity 4.74)
PD189176: SCN9A (biochemical pActivity 5.89; cellular pActivity 5.89)
PD192246: SCN9A (biochemical pActivity 5.89; cellular pActivity 5.89)
PD190380: SCN9A (biochemical pActivity 5.89; cellular pActivity 5.89); KCNH2 (biochemical pActivity 6.05)
